Disease: syndromic X-linked intellectual disability type 10
Species: Xenopus laevis
Database: Alliance of Genome Resources disease annotations
Description: A syndromic X-linked intellectual disability characterized by mild intellectual deficit associated with choreoathetosis and abnormal behaviour that has material basis in mutation in the HSD17B10 gene on chromosome Xp11.22.
Identifier: DOID:0060810
Synonyms: 17beta-hydroxysteroid dehydrogenase type 10 deficiency; 17-Beta-Hydroxysteroid Dehydrogenase X Deficiency; 2-Methyl-3-Hydroxybutyric Aciduria; 2-Methyl-3-Hydroxybutyryl-CoA Dehydrogenase Deficiency; 3-Hydroxy-2-Methylbutyryl-CoA Dehydrogenase Deficiency; 3-Hydroxyacyl-CoA Dehydrogenase II Deficiency
Parent terms: is a syndromic X-linked intellectual disability; is a lipid metabolism disorder; is a Dyskinesias
Evidence codes: IEA electronic annotation

Associated genes (2):
- hsd17b10.L (hydroxysteroid (17-beta) dehydrogenase 10 L homeolog): implicated via orthology, IEA based on HSD17B10 (Hsa)
- hsd17b10.S (hydroxysteroid (17-beta) dehydrogenase 10 S homeolog): implicated via orthology, IEA based on HSD17B10 (Hsa)
